Organism: Saccharomyces cerevisiae S288C
Source: Gene Ontology annotations
Aspect: molecular function
Evidence codes: IBA biological aspect of ancestor; IDA direct assay; IEA electronic annotation; IMP mutant phenotype; RCA reviewed computational analysis

Genes annotated directly (4):
- MDH3: enables, IDA PMID:1447211; IMP PMID:1986231; IMP PMID:7628449; IEA; 3 more
- MDH1: enables, IMP PMID:10777592; IDA PMID:1898005; IEA; IBA; 2 more
- MDH2: enables, IDA PMID:1986231; IMP PMID:1986231; IEA; IBA; 3 more
- MAE1: enables, RCA (part of gluconeogenesis; occurs in mitochondrion; has input (S)-malate(2-); has input NAD(1-); has output hydron); RCA (part of primary metabolic process; occurs in cytosol; has input (S)-malate(2-); has input NAD(1-); has output hydron); RCA (part of aerobic respiration; occurs in mitochondrion; has input (S)-malate(2-); has input NAD(1-); has output hydron)

GO term: L-malate dehydrogenase (NAD+) activity
Catalysis of the reaction: (S)-malate + NAD+ = oxaloacetate + NADH + H+.
Identifier: GO:0030060
Synonyms: NAD-L-malate dehydrogenase activity
Parent terms: is a malate dehydrogenase activity; is a oxidoreductase activity, acting on the CH-OH group of donors, NAD or NADP as acceptor
